Organism: Homo sapiens
Source: Harmonizome dataset Reactome Pathways 2014
Set type: pathway

Genes (121):
- ABCC5 (ATP binding cassette subfamily C member 5)
- ACAN (aggrecan)
- AGRN (agrin)
- ARSB (arylsulfatase B)
- B3GALT6 (beta-1,3-galactosyltransferase 6)
- B3GAT1 (beta-1,3-glucuronyltransferase 1)
- B3GAT2 (beta-1,3-glucuronyltransferase 2)
- B3GAT3 (beta-1,3-glucuronyltransferase 3)
- B3GNT1
- B3GNT2 (UDP-GlcNAc:betaGal beta-1,3-N-acetylglucosaminyltransferase 2)
- B3GNT3 (UDP-GlcNAc:betaGal beta-1,3-N-acetylglucosaminyltransferase 3)
- B3GNT4 (UDP-GlcNAc:betaGal beta-1,3-N-acetylglucosaminyltransferase 4)
- B3GNT7 (UDP-GlcNAc:betaGal beta-1,3-N-acetylglucosaminyltransferase 7)
- B4GALT1 (beta-1,4-galactosyltransferase 1)
- B4GALT2 (beta-1,4-galactosyltransferase 2)
- B4GALT3 (beta-1,4-galactosyltransferase 3)
- B4GALT4 (beta-1,4-galactosyltransferase 4)
- B4GALT5 (beta-1,4-galactosyltransferase 5)
- B4GALT6 (beta-1,4-galactosyltransferase 6)
- B4GALT7 (beta-1,4-galactosyltransferase 7)
- BCAN (brevican)
- BGN (biglycan)
- CD44 (CD44 molecule (IN blood group))
- CHP1 (calcineurin like EF-hand protein 1)
- CHPF (chondroitin polymerizing factor)
- CHPF2 (chondroitin polymerizing factor 2)
- CHST1 (carbohydrate sulfotransferase 1)
- CHST11 (carbohydrate sulfotransferase 11)
- CHST12 (carbohydrate sulfotransferase 12)
- CHST13 (carbohydrate sulfotransferase 13)
- CHST14 (carbohydrate sulfotransferase 14)
- CHST15 (carbohydrate sulfotransferase 15)
- CHST2 (carbohydrate sulfotransferase 2)
- CHST3 (carbohydrate sulfotransferase 3)
- CHST5 (carbohydrate sulfotransferase 5)
- CHST6 (carbohydrate sulfotransferase 6)
- CHST7 (carbohydrate sulfotransferase 7)
- CHST9 (carbohydrate sulfotransferase 9)
- CHSY1 (chondroitin sulfate synthase 1)
- CHSY3 (chondroitin sulfate synthase 3)
- CSGALNACT1 (chondroitin sulfate N-acetylgalactosaminyltransferase 1)
- CSGALNACT2 (chondroitin sulfate N-acetylgalactosaminyltransferase 2)
- CSPG4 (chondroitin sulfate proteoglycan 4)
- CSPG5 (chondroitin sulfate proteoglycan 5)
- DCN (decorin)
- DSE (dermatan sulfate epimerase)
- DSEL (dermatan sulfate epimerase like)
- EXT1 (exostosin glycosyltransferase 1)
- EXT2 (exostosin glycosyltransferase 2)
- FMOD (fibromodulin)
- GLB1 (galactosidase beta 1)
- GLB1L (galactosidase beta 1 like)
- GLCE (glucuronic acid epimerase)
- GNS (glucosamine (N-acetyl)-6-sulfatase)
- GPC1 (glypican 1)
- GPC2 (glypican 2)
- GPC3 (glypican 3)
- GPC4 (glypican 4)
- GPC5 (glypican 5)
- GPC6 (glypican 6)
- GUSB (glucuronidase beta)
- GXYLT1 (glucoside xylosyltransferase 1)
- GXYLT2 (glucoside xylosyltransferase 2)
- HAS1 (hyaluronan synthase 1)
- HAS2 (hyaluronan synthase 2)
- HAS3 (hyaluronan synthase 3)
- HEXA (hexosaminidase subunit alpha)
- HEXB (hexosaminidase subunit beta)
- HMMR (hyaluronan mediated motility receptor)
- HPSE (heparanase)
- HPSE2 (heparanase 2 (inactive))
- HS2ST1 (heparan sulfate 2-O-sulfotransferase 1)
- HS3ST1 (heparan sulfate-glucosamine 3-sulfotransferase 1)
- HS3ST2 (heparan sulfate-glucosamine 3-sulfotransferase 2)
- HS3ST3A1 (heparan sulfate-glucosamine 3-sulfotransferase 3A1)
- HS3ST3B1 (heparan sulfate-glucosamine 3-sulfotransferase 3B1)
- HS3ST4 (heparan sulfate-glucosamine 3-sulfotransferase 4)
- HS3ST5 (heparan sulfate-glucosamine 3-sulfotransferase 5)
- HS3ST6 (heparan sulfate-glucosamine 3-sulfotransferase 6)
- HS6ST1 (heparan sulfate 6-O-sulfotransferase 1)
- HS6ST2 (heparan sulfate 6-O-sulfotransferase 2)
- HS6ST3 (heparan sulfate 6-O-sulfotransferase 3)
- HSPG2 (heparan sulfate proteoglycan 2)
- HYAL1 (hyaluronidase 1)
- HYAL2 (hyaluronidase 2)
- HYAL3 (hyaluronidase 3)
- IDS (iduronate 2-sulfatase)
- IDUA (alpha-L-iduronidase)
- KERA (keratocan)
- LUM (lumican)
- LYVE1 (lymphatic vessel endothelial hyaluronan receptor 1)
- NAGLU (N-acetyl-alpha-glucosaminidase)
- NCAN (neurocan)
- NDST1 (N-deacetylase and N-sulfotransferase 1)
- NDST2 (N-deacetylase and N-sulfotransferase 2)
- NDST3 (N-deacetylase and N-sulfotransferase 3)
- NDST4 (N-deacetylase and N-sulfotransferase 4)
- OGN (osteoglycin)
- OMD (osteomodulin)
- PAPSS1 (3'-phosphoadenosine 5'-phosphosulfate synthase 1)
- PAPSS2 (3'-phosphoadenosine 5'-phosphosulfate synthase 2)
- PRELP (proline and arginine rich end leucine rich repeat protein)
- SDC1 (syndecan 1)
- SDC2 (syndecan 2)
- SDC3 (syndecan 3)
- SDC4 (syndecan 4)
- SGSH (N-sulfoglucosamine sulfohydrolase)
- SLC26A1 (solute carrier family 26 member 1)
- SLC26A2 (solute carrier family 26 member 2)
- SLC35B2 (solute carrier family 35 member B2)
- SLC35B3 (solute carrier family 35 member B3)
- SLC35D2 (solute carrier family 35 member D2)
- SLC9A1 (solute carrier family 9 member A1)
- ST3GAL1 (ST3 beta-galactoside alpha-2,3-sialyltransferase 1)
- ST3GAL2 (ST3 beta-galactoside alpha-2,3-sialyltransferase 2)
- ST3GAL3 (ST3 beta-galactoside alpha-2,3-sialyltransferase 3)
- ST3GAL4 (ST3 beta-galactoside alpha-2,3-sialyltransferase 4)
- ST3GAL6 (ST3 beta-galactoside alpha-2,3-sialyltransferase 6)
- STAB2 (stabilin 2)
- UST (uronyl 2-sulfotransferase)
- VCAN (versican)

Gene list: MPS VI - Maroteaux-Lamy syndrome
